Organism: Rattus norvegicus
Source: Gene Ontology annotations
Aspect: molecular function
Evidence codes: IEA electronic annotation

Genes annotated directly (1):
- Rpusd2: enables, IEA

GO term: tRNA pseudouridine(32) synthase activity
Catalysis of the reaction: uridine(32) in tRNA = pseudouridine(32) in tRNA.
Identifier: GO:0160151
Parent terms: is a tRNA pseudouridine synthase activity
